Organism: Homo sapiens
Source: Enrichr library Rare Diseases AutoRIF Gene Lists
Set type: genes associated with a disease
Resource: https://amp.pharm.mssm.edu/geneshot/

Genes (22):
KRT81, KRT86, CDH3, ITCH, COIL, FOXN1, LIPH, LEF1, TP63, KRT85, CSK, CDSN, RIPK4, KRT83, HOXC13, LPAR6, SNRPE, DSG4, MAL, INA, APCDD1, NODAL

Gene list: Monilethrix
